CHD2_MEL cell line_mm9_1
Mus musculus (genes given as human orthologs), Harmonizome dataset ENCODE Transcription Factor Binding Site Profiles

Set type: transcription factor binding site profile
Association: gene-transcription factor binding site profile associations by binding of transcription factor near transcription start site of gene in cell line
Measurement: transcription factor DNA-binding by ChIP-seq

Genes (1574):
AARS1 ABAT ABCB7 ABCB8 ABCC6 ABCG4 ABHD17B ABHD18 ABHD2 ABHD8 ABI1 ABL1 ABRACL ACADSB ACAP1 ACAP3 ACO2 ACOT13 ACOT8 ACOX3 ACSF2 ACSL1 ACTN1 ACVR2B ACYP1
ADAMTS10 ADAMTS3 ADAMTS6 ADCK5 ADCY6 ADD1 ADNP ADRB2 ADSS2 AFF4 AFG2A AGA AGBL3 AGL AGPAT1 AHCTF1 AIFM1 AIP AIRIM AIRN AKAP1 AKAP11 AKAP8L AKR1E2 AKTIP
ALG12 ALKBH7 AMH AMZ1 ANAPC5 ANKFY1 ANKHD1 ANKRD13C ANKRD16 ANKRD49 ANKRD54 ANKS1A ANTKMT AP1G1 AP2A1 AP2S1 APBB3 APLP2 APTX ARAF ARF3 ARHGAP19 ARHGAP27 ARHGAP30 ARHGAP35
ARHGAP45 ARHGAP9 ARHGEF9 ARID4A ARL13B ARL6IP1 ARL6IP4 ARL6IP6 ARMC1 ASB3 ASB7 ASIC3 ASPH ASXL1 ATAT1 ATF2 ATF4 ATF5 ATF6B ATF7 ATG10 ATP2C1 ATP5F1B ATP5F1C ATP5F1E
ATP5MC1 ATP5PB ATP6AP1 ATP6V0A2 ATP6V0C ATP6V0E1 ATP6V1E2 ATP6V1G2 ATPSCKMT ATRAID ATRX ATXN10 ATXN2L B2M B3GALT4 B3GNT6 B4GALT7 BACE1 BAK1 BANP BCAS3 BCAT2 BCKDK BCL2 BCLAF1
BIVM BMAL1 BMI1 BNIP1 BOD1 BPGM BRCA1 BRD2 BRF1 BRICD5 BRPF3 BSDC1 BTBD10 BTBD8 BTN2A2 BTRC BUB1B BZW1 C11orf58 C11orf86 C12orf57 C12orf60 C16orf86 C17orf58 C18orf32
C19orf81 C3orf18 C5orf24 C6orf120 C6orf47 C6orf89 C9orf85 CAB39L CABIN1 CABLES2 CACYBP CALM2 CAMK2G CAMTA1 CAND1 CANX CAPG CARMIL1 CASTOR2 CATSPERD CBL CBS CBX7 CCAR2 CCDC146
CCDC61 CCDC62 CCDC66 CCDC71 CCDC97 CCDC9B CCL25 CCNB1 CCNK CCNL2 CCNT1 CCT5 CCT6A CCT8 CCZ1 CD24 CD2AP CD2BP2 CD68 CD74 CDC20 CDC23 CDC25C CDC26 CDC42SE2
CDC45 CDC5L CDCA2 CDCA3 CDCA8 CDK12 CDK2AP1 CDK2AP2 CDNF CDR2 CENPA CENPT CEP350 CEP41 CEP68 CERS1 CETN3 CFAP100 CFAP70 CGGBP1 CHAC2 CHAF1A CHCHD3 CHCHD6 CHCHD7
CHD3 CHD6 CHFR CHIC2 CHLSN CHMP1A CHMP2A CHMP4B CHST12 CHTF18 CHUK CHURC1 CIAO1 CIAPIN1 CIP2A CIRSR CIT CKS1B CLIC1 CLP1 CLPP CLPTM1 CLSTN3 CLTC CLUH
CNNM2 CNOT1 CNOT2 CNOT3 CNOT6L CNPY2 CNTROB COG3 COL20A1 COL5A3 COMMD10 COMMD3 COMTD1 COPB2 COPS3 COPZ1 COQ6 COQ7 COQ9 COX11 COX14 COX20 COX4I1 COX7B COXFA4L2
CPT1C CRAMP1 CREBL2 CREBRF CREBZF CRELD2 CRTC2 CRY2 CRYZL1 CSDE1 CSE1L CSK CSNK1G1 CSNK2B CST3 CTPS2 CTXN1 CUL3 CUL4A CUL5 CUL7 CUTA CWC15 CWC22 CYB561D2
CYB5A CYB5D1 CYC1 CYP2U1 CYP4F2 DAPK3 DARS1 DAXX DBP DBR1 DCAF11 DCAF15 DCAF17 DCAF6 DCAF7 DCAF8 DCTN2 DDA1 DDAH2 DDHD2 DDR1 DDX19B DDX20 DDX3X DEDD
DENND1C DENND6B DENR DERL2 DFFA DGKE DGKZ DGUOK DHX33 DHX57 DHX58 DHX9 DIS3 DKKL1 DMXL1 DNAAF5 DNAH6 DNAJB14 DNAJB4 DNAJC12 DNAJC27 DNM2 DOHH DOLPP1 DPCD
DPM2 DPP9 DPY19L1 DRC10 DRC3 DRC4 DRG1 DSCR8 DUS3L DYNC1H1 DZIP3 E2F3 EAF2 EDA EDRF1 EHBP1 EHD1 EIF2AK2 EIF2AK3 EIF3J EIF3M EIF4A1 EIF4A3 EIF4EBP3 EIF5
EIF5B ELAVL1 ELF1 ELK1 ELL ELMO3 ELOC ELP4 EMC8 EME2 EML5 ENKD1 ENO2 ENOX2 ENPP5 ENSA ENTREP3 ENY2 EPOR ERCC5 ERCC6L2 ERCC8 ERF ERGIC1 ERGIC2
ERH ERI3 ERLEC1 ERP29 ETF1 ETFA ETV5 EVI5L EXO5 EXOC8 EXOSC10 EZH2 F2 FADD FADS3 FAM117A FAM120A FAM120C FAM161B FAM185A FAM204A FAM76A FANCC FANCG FBH1
FBXL20 FBXO11 FBXO36 FBXW11 FDFT1 FDXR FGF11 FGFR1OP2 FKBP8 FLAD1 FOXH1 FOXRED1 FOXRED2 FTH1 FUBP1 FUNDC2 FUT7 FYCO1 G3BP1 GAPVD1 GATA1 GATAD2A GBA2 GBF1 GCN1
GDF1 GDI2 GET4 GGA1 GGA3 GGN GGNBP2 GHITM GLA GLCCI1 GLO1 GLRX5 GMPPA GNG13 GNL1 GOLM2 GOLPH3L GOT1 GPANK1 GPATCH3 GPBP1 GPR107 GPR108 GPR19 GPS2
GPSM3 GRB2 GRIK5 GRIN3B GRINA GRK2 GRK4 GRK6 GRM4 GRPEL1 GSK3B GSPT1 GSTT1 GTPBP1 GTPBP2 GTPBP3 GYS1 H1-8 H2AJ HASPIN HAUS1 HAUS5 HBP1 HCFC1R1 HDAC6
HDAC8 HDC HDGFL2 HELLS HERC1 HIC2 HIKESHI HIP1 HIRA HLA-A HLA-DMA HLA-DMB HLA-DOB HLA-DQA1 HLA-DQB1 HLA-DRB5 HLA-E HLA-G HLTF HM13 HMBOX1 HMG20A HMGA1 HMGN5 HMMR
HNRNPC HNRNPH2 HNRNPH3 HNRNPK HNRNPL HNRNPLL HNRNPUL2 HOXC5 HP1BP3 HSBP1 HSD17B11 HSD17B8 HSP90AB1 HSPA14 HSPA2 HSPA4 HSPA5 HUWE1 HYLS1 HYOU1 ICAM1 ICMT ICOSLG IDH3G IDUA
IFI35 IFT140 IFT20 IFT46 IFT74 IFT80 IGBP1 IKZF5 IL11 IL3RA IL4I1 IMMP1L IMMT INO80 INPPL1 INTS13 INTS6 INTS9 IP6K1 IREB2 IRF2BPL ISCA1 ITGAL ITM2B ITM2C
ITPKA ITPRID2 ITSN1 IVD JADE2 JOSD2 JPT1 JPT2 JTB JUP KANK3 KANSL2 KAT6B KAT8 KATNB1 KAZALD1 KCNQ1OT1 KCP KCTD11 KCTD5 KCTD7 KCTD9 KDM3A KDM4A KDM4B
KDM4D KDM5C KDM6A KHSRP KIAA0319 KIAA0319L KIAA1191 KIDINS220 KIF14 KIF1B KIF21B KIF24 KIFC3 KIN KLC4 KLF7 KLHDC3 KLHDC8B KLHL15 KLHL22 KLHL28 KMT5C KPNA2 KPNB1 KPTN
LAGE3 LALBA LAMP1 LAMTOR4 LAPTM4A LARP4B LCLAT1 LCMT2 LDB1 LDHAL6B LEKR1 LENG8 LIMD2 LIN7B LIN7C LINS1 LMLN LMNTD2 LNX2 LOC100129361 LOC102288414 LOC646862 LONP1 LPXN LRCH4
LRMDA LRPAP1 LRRC28 LRRC73 LRRN3 LRSAM1 LSM14A LSM3 LST1 LUC7L2 LYN LYRM7 MAD1L1 MAEA MAF1 MAFG MAIP1 MAK16 MAN2A1 MANF MAP2K2 MAP3K11 MAP3K7 MAPDA MAPK14
MAPKAP1 MAPKAPK2 MARCHF7 MARK3 MATR3 MAU2 MBIP MBOAT2 MBTD1 MBTPS1 MCCC2 MDH2 MEA1 MED1 MED19 MED22 MED24 MED29 METTL13 METTL16 METTL17 METTL8 MEX3A MEX3D MFN2
MFSD8 MICOS10 MICU2 MICU3 MID1IP1 MIER3 MIGA2 MIIP MIR106B MIR142 MIR219A1 MIR22HG MIR25 MIR328 MIR93 MIRLET7B MIS12 MLLT1 MLLT6 MMP17 MMS22L MOB1A MOB1B MORF4L1 MORF4L2
MORN2 MOSPD3 MPC2 MPHOSPH6 MPHOSPH8 MPV17L2 MR1 MRE11 MRPL14 MRPL2 MRPL22 MRPL34 MRPL37 MRPL40 MRPL43 MRPL48 MRPL57 MRPS14 MRPS22 MRPS30 MRPS34 MRPS6 MRPS7 MRTFA MRTFB
MSH4 MSH5 MSL3 MSN MSRB2 MTA3 MTERF2 MTFP1 MTMR4 MTOR MXD1 MXD4 MYEF2 MYH10 MYL12A MYLIP MYSM1 NAA20 NAA25 NAA35 NAA38 NAMPT NANP NAP1L4 NAPA
NASP NAT10 NBR1 NCAPG NCAPH NCDN NCK2 NCOA2 NCOA4 NDOR1 NDUFA1 NDUFA11 NDUFA7 NDUFAF2 NDUFAF8 NDUFB10 NDUFS8 NELFE NEURL1B NF2 NFAM1 NFATC2IP NFATC3 NFIC NFKBIB
NFKBIL1 NGDN NHERF1 NHP2 NICN1 NKRF NKTR NLGN2 NLK NMD3 NME3 NMT1 NOA1 NOL11 NOL9 NOP14 NOP58 NOPCHAP1 NOSIP NOTCH3 NPM1 NPRL2 NPRL3 NPTN NR2F1
NR3C2 NRARP NRBF2 NRM NSUN3 NTAQ1 NTN3 NUCB1 NUDCD1 NUDCD2 NUDT2 NUDT21 NUDT22 NUDT6 NUMB NUP133 NUP153 NUP37 NUP58 NUP62 NXT1 OAZ1 OCRL ODR4 OFD1
OGFOD1 OGFRL1 OGT OPRL1 OPTC ORC6 ORMDL2 ORMDL3 OS9 OSBP OSBPL2 OTULIN OTX2-AS1 PABPN1 PACSIN1 PAF1 PAFAH1B1 PAIP2B PALS1 PARD6G PARPBP PARVG PBX2 PC PCBP1
PCF11 PCID2 PCM1 PCMTD1 PCNT PCNX3 PCSK4 PCSK7 PDE6D PDIA6 PDP2 PDPK1 PDXP PEAK1 PET100 PEX14 PFDN6 PGAM2 PGD PGM2 PGPEP1 PHB1 PHF12 PHF13 PHF5A
PHGDH PHTF2 PIBF1 PIGN PIGY PIK3R2 PJA2 PKM PLAG1 PLD4 PLEKHA4 PLEKHJ1 PLIN3 PLP2 PMF1 PNLDC1 PNPLA6 POC5 POGLUT2 POGZ POLDIP3 POLE POLL POLR1C POLR1D
POLR2B POLR2D POLR2E POLR2L POLR3H POLR3K POP7 POU4F1 PPCDC PPFIA3 PPM1B PPM1G PPM1K PPP1R12A PPP1R14A PPP1R15A PPP1R16A PPP1R18 PPP1R2 PPP2R1A PPP2R5E PPP3CA PPP4R3B PRDX1 PRDX4
PRKACA PRKCE PRMT1 PROCA1 PRPF4 PRPF40A PRPF8 PRR11 PRR3 PRRC2B PRRG2 PRRT2 PSMA5 PSMA7 PSMB2 PSMB8 PSMB9 PSMD3 PSMD5 PSPH PSPN PTBP1 PTER PTGES3 PTGR2
PTGS1 PTMA PTMS PTPN23 PTPN4 PTPN9 PTPRCAP PTPRU PTRH1 PTRH2 PUF60 PUM3 PUSL1 PXMP2 PXMP4 QKI QRICH1 QSER1 R3HDM1 RAB11B RAB33B RAB35 RAB3A RAB40C RAB4B
RAB5B RAB5C RAB6A RAB8B RABGAP1 RAD23A RALBP1 RALGPS1 RAMAC RAMP1 RAP2B RAP2C RARA RASD1 RASGRP4 RASSF7 RBBP7 RBM15 RBM26 RBM38 RBM39 RBM4B RBMX RBP2 RBX1
RC3H2 RCC1L RCOR1 RECQL5 REEP6 RELCH RERE RFC5 RFESD RFX1 RFX5 RGP1 RHBDL1 RHOBTB2 RIBC1 RIC8B RICTOR RING1 RIOK2 RIPPLY1 RIT1 RMI1 RNF103 RNF13 RNF151
RNF167 RNF181 RNF214 RNF26 RNF4 RNF5 RNH1 RNPC3 RNU12 RP2 RPF1 RPL10A RPL12 RPL17 RPL23A RPL26 RPL27 RPL27A RPL28 RPL35 RPL4 RPL41 RPL7A RPP25 RPP38
RPRD1B RPS11 RPS15 RPS15A RPS19 RPS2 RPS21 RPS26 RPS28 RPS3A RPS6 RPS6KA2 RPS7 RPTOR RPUSD1 RRAGA RRBP1 RRP36 RUFY2 RUMY1 RUSC1 RUVBL2 RWDD4 RXRB SACK1E
SAMD1 SAMD14 SAMTOR SAP18 SAP30BP SAP30L SAPCD1 SARNP SART1 SBNO1 SCAMP5 SCAP SCARNA13 SCD5 SCRN3 SEC23IP SEC62 SEC63 SELENOH SEMA4C SEPHS1 SEPHS2 SEPTIN7 SERTAD2 SERTAD3
SESN3 SETD1A SETD3 SETDB1 SETDB2 SF3A2 SF3B2 SF3B5 SGSM2 SH2B3 SH3BGRL SH3BP5L SHARPIN SHC1 SHD SHKBP1 SHPRH SIPA1 SIPA1L1 SIRT2 SIX5 SKA2 SKA3 SKIC2 SKIL
SLC12A2 SLC15A4 SLC25A11 SLC25A15 SLC25A17 SLC25A19 SLC25A23 SLC25A26 SLC25A28 SLC25A4 SLC25A42 SLC25A53 SLC2A8 SLC35A4 SLC35B4 SLC35E4 SLC39A7 SLC39A9 SLC41A1 SLC4A1AP SLC52A3 SLC5A3 SLC5A5 SLC5A6 SLC68A1
SLCO4C1 SLFN14 SLURP1 SMARCD2 SMC1A SMC4 SMCHD1 SMCR8 SMDT1 SMG5 SMIM13 SMIM24 SMNDC1 SMPD3 SMURF1 SMYD1 SMYD5 SNAPC5 SNAPIN SNHG10 SNHG8 SNHG9 SNORA24 SNORA3A SNORA61
SNORA64 SNORA65 SNORA68 SNORA70 SNORA78 SNORD104 SNORD12 SNORD34 SNORD35A SNORD35B SNORD42A SNORD42B SNORD4A SNORD52 SNORD57 SNORD58B SNORD61 SNORD73B SNORD99 SNRNP200 SNRNP70 SNRPF SNRPG SNTB2 SNUPN
SNX29 SNX9 SOCS5 SOX12 SP1 SP2 SPAG4 SPAG7 SPATA33 SPC25 SPDL1 SPG11 SPI1 SPIN4 SPINT2 SPMAP1 SPRED3 SPRTN SPRYD3 SPRYD4 SPSB2 SPSB3 SPTAN1 SPTLC2 SRCIN1
SRF SRGAP2 SRM SRP19 SRP72 SRPK3 SRPRA SRRM2 SRRT SRSF10 SRSF3 SRSF4 SRSF5 SS18L1 SSBP1 SSBP4 SSMEM1 SSR1 SSR4 STEEP1 STIP1 STK38L STRIP1 STT3A STX4
STX5 STXBP1 STXBP2 STXBP4 STXBP5 STYXL1 SUGP1 SUMF2 SUPT16H SUPT5H SUPT7L SUSD2 SUSD6 SUV39H1 SV2A SWSAP1 SYN1 SYT11 SYVN1 TAB2 TAB3 TACC3 TAF11 TAF7 TAF8
TAOK1 TAP1 TAP2 TAPBP TARDBP TAS1R1 TAS1R3 TBC1D22B TBC1D24 TBCC TBCD TBKBP1 TBL1X TBL1XR1 TBL3 TCAM1P TCERG1 TCF25 TCF3 TDP2 TEDC2 TEKTIP1 TENT2 TEPSIN TESK2
TEX9 TFB1M TFCP2 TFE3 TGIF1 TGIF2 THADA THAP1 THAP11 THAP2 THAP7 THOC1 THOC6 THTPA THY1 TIFA TIMM13 TIMM17A TIPIN TLCD1 TLE3 TLE5 TLK2 TMBIM6 TMCO1
TMEM107 TMEM116 TMEM120A TMEM126A TMEM127 TMEM129 TMEM134 TMEM18 TMEM183A TMEM202 TMEM203 TMEM209 TMEM217 TMEM218 TMEM231 TMEM250 TMEM38B TMEM60 TMEM63B TMEM79 TMEM88 TMEM94 TMEM95 TMEM97 TMTC4
TMX2 TNFAIP1 TNFRSF4 TNFSF9 TNNT1 TNPO1 TNRC6B TOB1 TOGARAM1 TOM1 TOM1L2 TOMM40 TOP2A TOP2B TOP3A TOPORS TP53 TP53BP1 TPCN1 TPP1 TPR TPRG1L TPRN TRAF2 TRAF4
TRAF7 TRAFD1 TRAPPC1 TRAPPC11 TRAPPC14 TRAPPC2 TREML2 TRERF1 TRIM24 TRIM26 TRIM28 TRIM45 TRIP10 TRIP12 TRIP4 TROAP TRPT1 TSC1 TSPAN31 TSPAN4 TSPYL1 TSPYL2 TSR1 TTBK2 TTC1
TTC14 TTC16 TTC23 TTC32 TTC36 TTC9C TTLL9 TUBA8 TUBGCP5 TULP3 TUSC2 TUT4 TWNK TXLNG TXNDC9 TYK2 TYW5 UBAC1 UBALD2 UBE2C UBE2D2 UBE2D3 UBE2G1 UBE2H UBE2I
UBE2L3 UBE2T UBE3A UBP1 UBR2 UBR3 UBR5 UBXN11 UBXN6 UCKL1 UFD1 UFSP1 UGP2 UHRF2 UNC93B1 UNG UPF3A UPF3B USP47 USP49 USP5 USP53 USP9X UTP11 UTP18
VAMP8 VAV1 VCP VDAC3 VEGFA VMAC VMP1 VPS35 VPS37C VPS4B VPS51 VSIR WAPL WASHC3 WBP1 WBP11 WBP1L WBP4 WDR26 WDR27 WDR38 WDR44 WDR46 WDR5B WDR6
WDR73 WDR77 WFIKKN1 WIZ WNK1 WNK4 WRAP53 WRNIP1 WTAP XAB2 XPC XPO1 XRCC3 YIPF3 YIPF4 YJU2 YJU2B YOD1 YPEL2 YPEL5 YY1 ZBED5 ZBTB2 ZBTB22 ZBTB26
ZBTB3 ZBTB40 ZBTB5 ZBTB7A ZBTB9 ZC2HC1A ZC3H10 ZC3H6 ZDHHC17 ZDHHC9 ZFAND5 ZFC3H1 ZFP91 ZFTA ZFYVE21 ZHX1 ZMYM3 ZNF174 ZNF217 ZNF219 ZNF260 ZNF275 ZNF317 ZNF346 ZNF385A
ZNF414 ZNF442 ZNF446 ZNF467 ZNF512B ZNF513 ZNF519 ZNF566 ZNF579 ZNF665 ZNF672 ZNF687 ZNF689 ZNF691 ZNF740 ZNF768 ZNF91 ZRANB3 ZRSR2P1 ZSCAN2 ZSWIM3 ZSWIM4 ZWILCH ZZZ3
